Organism: Caenorhabditis elegans
Source: WormEnrichr library GO Molecular Function GeneRIF
Set type: genes linked to the term through PubMed papers that mention both

Genes (23):
lin-41 pab-1 gld-4 ain-1 daz-1 fbf-2 rnp-8 pab-2 gld-2 gld-1 atx-2 unc-75 cpb-3 fem-3 gld-3 oma-2 pabp-2 dog-1 ccf-1 pos-1 neg-1 fbf-1 oma-1

Set: poly(U) RNA binding (GO:0008266)
